Gene list: mRpS16
Species: Drosophila melanogaster
Database: FlyEnrichr library GO Biological Process 2018
Set type: genes annotated to a Gene Ontology biological process

Genes (24):
Caf1-55, GlcAT-P, pygo, ATbp, mRpL22, RfC4, CG31156, Swt1, HBS1, RpL34a, mRpL23, Prim1, mRpS14, hkb, Arp5, eIF4G1, tko, mRpL32, su(Hw), GlcAT-S, mRpL30, Cdc45, Arp8, mRpL24
